Organism: Homo sapiens
Source: Harmonizome dataset HMDB Metabolites of Enzymes
Set type: metabolite
Association: protein-metabolite associations by manual literature curation
Measurement: association by literature curation

Genes (34):
APOA1 APOA4 APOA5 APOB APOC3 APOE CD36 CEL CES1 CETP CPT1A CPT1B CPT2 DGAT1 DGAT2 LIPA LIPC LIPE LIPF LIPG LPL MGLL MOGAT1 MOGAT2 MOGAT3
MTTP P4HB PLB1 PNLIP PNLIPRP1 PNLIPRP2 PNPLA3 PNPLA4 SLC27A1

Gene list: TG(18:1(9Z)/24:1(15Z)/20:1(11Z))
Link: http://www.hmdb.ca/metabolites/HMDB49982
